Compound: PD033609
Species: Homo sapiens
Database: Probes & Drugs

Targets (4):
- CA1 (carbonic anhydrase 1): biochemical pActivity 4.35
- CA2 (carbonic anhydrase 2): biochemical pActivity 6.42
- CA6 (carbonic anhydrase 6): biochemical pActivity 6.01
- DRD2 (dopamine receptor D2): biochemical pActivity 6.16
